Gene list: Bone Marrow-neutrophil
Species: Homo sapiens
Database: Enrichr library Tabula Sapiens
Set type: marker genes of a cell type
Resource: https://tabula-sapiens-portal.ds.czbiohub.org/

Genes (100):
MT-ND1 FTL HLA-E S100A11 SMCHD1 PFN1 MT-CO3 IL1R2 MT-ND3 LRRK2 NAMPT LSP1 MNDA BTG1 C5AR1 H3-3B GCA FYB1 RTN3 TYROBP DDX5 TXNIP TPT1 ALOX5AP CYBA
KLF6 ARHGDIB GAPDH TSPO ATP5F1E IFITM2 SLC25A37 EVI2B RESF1 PYGL CD177 ARPC2 MMP9 LITAF TMSB4X MEGF9 MT-ND4 BASP1 ARPC5 SOD2 CTSS CXCL8 MT-CO1 IER2 ACSL1
NFKBIA MXD1 RGS2 MYL12A FPR1 MT-ATP6 TPM3 BCL6 CD55 SERPINB1 S100A4 HLA-A FOS CFLAR PTPRC SELL CSF3R ANP32A MCL1 ACTG1 ACTR2 S100A9 OAZ1 SERPINA1 NFKBIZ
S100A6 SYNE1 HLA-B IQGAP1 MYL6 MT-CO2 PADI4 IRAK3 FCER1G RIPOR2 HMGB2 SLC2A3 SH3BGRL3 S100A8 ITM2B B2M H3-3A SRGN S100P YWHAZ FTH1 ACTR3 SDCBP VIM S100A12
